# GOBP_CELLULAR_RESPONSE_TO_PARATHYROID_HORMONE_STIMULUS

Organism: Mus musculus
Source: MSigDB 2026.2.Mm, GO biological process

cellular response to parathyroid hormone stimulus

Members (7):
- Sost (sclerostin)
- Kat2b (K(lysine) acetyltransferase 2B)
- Phex (phosphate regulating endopeptidase homolog, X-linked)
- Prkaca (protein kinase, cAMP dependent, catalytic, alpha)
- Mef2c (myocyte enhancer factor 2C)
- Fos (Fos proto-oncogene, AP-1 transcription factor subunit)
- Wnt10b (WNT family member 10B)

Exact source: GO:0071374
